Disease: mitochondrial DNA depletion syndrome 6 (hepatocerebral type)
Species: Homo sapiens
Database: GenCC gene-disease validity submissions
Identifier: MONDO:0009747

Genes (1):
- MPV17 (mitochondrial inner membrane protein MPV17): strong (autosomal recessive, Ambry Genetics); strong (autosomal recessive, Labcorp Genetics (formerly Invitae)) PMID:18695062 PMID:18818194; supportive (autosomal recessive, Orphanet) PMID:22593919; definitive (autosomal recessive, G2P) PMID:16582910 PMID:18695062; 1 more
